GO term: trehalose catabolic process
Species: Canis lupus familiaris
Database: Gene Ontology annotations
Description: The chemical reactions and pathways resulting in the breakdown of trehalose, a disaccharide that consists of two molecules of glucose and is isomeric with sucrose.
Identifier: GO:0005993
Synonyms: mycose catabolic process; mycose catabolism; mykose catabolic process; mykose catabolism; trehalose breakdown; trehalose catabolism
Parent terms: is a trehalose metabolic process; is a disaccharide catabolic process
Aspect: biological process
Evidence codes: IBA biological aspect of ancestor; IEA electronic annotation

Genes annotated directly (1):
- TREH (trehalase): involved in, IBA; IEA
